'de novo' UMP biosynthetic process
Saccharomyces cerevisiae S288C, Gene Ontology annotations

The chemical reactions and pathways resulting in the formation of UMP, uridine monophosphate, starting with the synthesis of (S)-dihydroorotate from bicarbonate; UMP biosynthesis may either occur via reduction by quinone, NAD+ or oxygen.

Identifier: GO:0044205
Synonyms: 'de novo' UMP biosynthesis
Parent terms: is a UMP biosynthetic process
Aspect: biological process
Evidence codes: IBA biological aspect of ancestor; IEA electronic annotation; RCA reviewed computational analysis

Genes annotated directly (1):
- URA3 (orotidine-5'-phosphate decarboxylase): involved in, IEA; IBA; RCA

Genes annotated directly: involved in, IEA; RCA (5):
- URA4 (dihydroorotase)
- URA10 (orotate phosphoribosyltransferase URA10)
- URA5 (orotate phosphoribosyltransferase URA5)
- URA2 (bifunctional carbamoylphosphate synthetase/aspartate transcarbamylase)
- URA1 (dihydroorotate dehydrogenase)
